microRNA set: epithelial tube morphogenesis
Species: Mus musculus
Database: miEAA, miRPathDB GO Biological process mature

microRNAs (5):
mmu-miR-135a-5p mmu-miR-582-5p mmu-miR-135b-5p mmu-miR-532-5p mmu-miR-142a-5p
